# EAR WAX, WET/DRY

Organism: Homo sapiens
Source: DisGeNET, all sources
Class: Disease or Syndrome

Score 0.1 to 0.3 (1):
ABCC11

Score below 0.1, mostly text-mined (5):
- KLK3 (kallikrein related peptidase 3)
- PLAG1 (PLAG1 zinc finger)
- PROS1 (protein S)
- NPEPPS (aminopeptidase puromycin sensitive)
- PSAT1 (phosphoserine aminotransferase 1)

UMLS: C1861696
